GO term: deNEDDylase activity
Species: Candida albicans SC5314
Database: Gene Ontology annotations
Description: An isopeptidase activity that cleaves NEDD8 from a target protein to which it is conjugated.
Identifier: GO:0019784
Synonyms: NEDD8-specific protease activity
Parent terms: is a ubiquitin-like protein peptidase activity
Aspect: molecular function
Evidence codes: IBA biological aspect of ancestor; IEA electronic annotation

Genes annotated directly (4):
- CAALFM_C106390WA (ubiquitin-specific protease): enables, IEA
- JAB1 (COP9 signalosome catalytic subunit): enables, IBA
- ULP1 (Ulp1p): enables, IEA; IBA
- YUH2 (Yuh2p): enables, IEA
